Transcription factor: TBX10 (T-box transcription factor 10)
Species: Homo sapiens
Database: ChEA3 tissue library, osteoblast
Content: genes co-expressed with the factor in samples of this tissue

Co-expressed genes (300):
AC098828.3, CTC-505O3.1, TP53TG3B, RPL12P24, SUCNR1, RP11-24C14.1, CCL3P1, EDN2, SLC6A10P, SPSB1, CH507-254M2.5, FTLP17, IMMP1LP3, AC133551.1, GYG1P2, AC136616.1, LCN9, RPL23AP73, TP53TG3F, PPP1R3A, ESX1, FO538757.2, OR7E1P, CTD-2015B23.2, RP11-574M7.2,
STYXL2, ABCB1, OR13D3P, CFAP144, CADM2, FP325317.1, DOC2GP, BMS1P8, PKP2, TP53TG3, RP11-644F5.12, HMGB1P4, NAT8, TRIML1, RP11-740C1.2, C2CD4C, CACNA1B, GNA14, RP11-640M9.4, SHC2, RNASEH1P2, KLHL30, H2BC27P, RP5-1158E12.2, PNCK,
TP53TG3C, SLC30A8, TRIM64FP, FBP2, ZNF702P, OC90, DDX11L5, APOOP5, ST7, ITIH3, RP11-72I8.2, RP11-588L15.1, GLULP4, TAS2R1, TBC1D26, ZFP57, COL4A6, RP11-963H4.2, RP11-114H24.4, CLCNKB, RP11-114H24.2, SYNGR2, PHGR1, DDX11L16, AC009133.22,
CAND2, LHX8, ATRNL1, SYNM, TRIML2, RP11-861L17.2, CBY2, VN2R10P, RNASEH1P1, HACL2, MRPL57P8, TMEM151A, SPARCL1, DYSF, RP1-139D8.6, COL4A5, ANKRD20A9P, TMEM82, LRIT2, DCHS2, CTD-2620I22.2, RP11-63E16.1, OBSCN-AS1, BRSK2, TMEM102,
AQP7P3, RP11-419L20.2, RP11-23F23.3, SYT8, MMP23B, RP11-430L17.1, GLP2R, KRTAP5-1, SLC29A2, CYP3A7, PCDHA11, CSPG4P13, CSPG4, MFRP, COL18A1, CA15P1, RP11-147B8.1, PKD1L3, OGDHL, SLC18A3, ANXA3, RP11-178L8.1, AC255361.1, RP11-697E2.12, BTG1P1,
BMS1P13, PPP1R12BP1, PLCG1, MPP7, ADGRG4, HTR2B, RPL31P50, CTD-2033D24.2, NACAP8, RP11-420H19.3, AC007237.2, EFCAB9, RP11-94D20.1, AQP11, RP11-445P17.6, AMN, HMGN1P37, TPT1P2, LGI3, SH2D3C, C1orf87, PSAT1P1, SYT16, DDX11L9, KRT8P9,
CETP, CLDN1, RP11-14I2.2, MOV10L1, TGFB2, CARNS1, CITED4, ACHE, KCNK3, PCDHA7, CICP2, OR51B5, TEX46, WNT6, CROCCP1, RP11-1166P10.7, ABRA, EPS8L1, ISYNA1, PLXDC1, RP11-64B16.2, KRT18P17, RP11-140L24.4, GDF1, MAMDC2,
TGFBR3L, DNM1P34, FRMD4A, RP11-958J22.2, SEMA3D, PCDHA10, RP11-17M15.2, DDX11L1, CTD-2006C1.13, TMEM63C, DUSP22, EFL1P1, RP3-323B6.1, KLHL38, OR7E19P, PGAP4, EEF1GP7, SUSD1, TREHP1, KLHL4, YPEL5P2, EFNA2, ZBTB46, CACFD1, KNDC1,
CTD-2528L19.3, AC072052.7, RP11-452K12.6, LAMA5, AC254560.1, SLC25A6P2, CTAGE10P, RP5-874C20.8, RP11-323I15.3, TSPAN1, TMIE, CTD-2224J9.7, KCNC3, IGHV1OR15-6, RP11-215A19.2, PGAP2, CNNM2, RP11-690G19.4, AL590762.7, HAUS1P1, QPRT, AC004461.4, ATP2B3, PGGHG, AC096582.8,
C10orf95, SOWAHB, BFSP1, XXBAC-BPGBPG34I8.1, METTL15P3, CYFIP1, RP11-277P12.6, KIFC2, YRDCP1, PPME1, TM6SF1, S100A7, RP11-89K11.1, KRT16P1, BCAT2, GIPC3, ATP1B3, YPEL2, PSPC1P1, AC079809.2, JAG2, ANKRD36BP1, ZFAND6P1, AMY1B, ZFP92,
INF2, RPS15AP38, RP5-1187M17.10, BMS1P10, AC254995.1, AL450992.6, RPL9P25, DUX4L27, TFEB, EPHX3, KRT8P26, CH507-42P11.1, AC087650.1, GAPDHP22, MZT1P1, LRRC24, SLC25A5P5, PTPRR, GPR63, CRELD1, CHCHD2P3, C5orf67, SLC4A11, ZFP42, CALCR,
EXOC2, TACSTD2, CTD-2282P23.1, RP11-259P6.3, ADAMTS7P1, DDX43P3, RP13-395E19.2, NMNAT3, TMT1AP1, PARP1P2, TBX1, ACER2, HNRNPA1P66, SGSM3, STARD6, NIT1, RAB11FIP1, AC026954.6, GPR132, RP11-77P16.1, MS4A1, RP11-343C2.7, B4GALNT4, SLC33A2, DCAKD
